# Heat shock chaperonin-binding

Organism: Homo sapiens
Source: Enrichr library InterPro Domains 2019
Set type: genes whose proteins contain a domain or belong to a family
Resource: https://www.ebi.ac.uk/interpro/

Genes (10):
- RAD23A (RAD23 nucleotide excision repair protein A)
- RAD23B (RAD23 nucleotide excision repair protein B)
- ST13 (ST13 Hsp70 interacting protein)
- ST13P5 (ST13, Hsp70 interacting protein pseudogene 5)
- STIP1 (stress induced phosphoprotein 1)
- UBAC1 (UBA domain containing 1)
- UBQLN1 (ubiquilin 1)
- UBQLN2 (ubiquilin 2)
- UBQLN3 (ubiquilin 3)
- UBQLN4 (ubiquilin 4)
